# Mitochondrial Fusion and Fission

Organism: Homo sapiens
Source: Enrichr library Elsevier Pathway Collection
Set type: genes taking part in a curated pathway
Resource: http://www.transgene.ru/disease-pathways/

Genes (11):
- MTFP1 (mitochondrial fission process 1)
- BAX (BCL2 associated X, apoptosis regulator)
- OPA1 (OPA1 mitochondrial dynamin like GTPase)
- DNM1L (dynamin 1L)
- MFN1 (mitofusin 1)
- FIS1 (fission, mitochondrial 1)
- MFN2 (mitofusin 2)
- MARCHF5 (membrane associated ring-CH-type finger 5)
- PINK1 (PTEN induced kinase 1)
- BAK1 (BCL2 antagonist/killer 1)
- DNM1 (dynamin 1)
